microRNA set: ZNF141
Species: Homo sapiens
Database: miEAA, miRTarBase mature

microRNAs (29):
hsa-miR-1827, hsa-miR-219b-3p, hsa-miR-25-5p, hsa-miR-26b-5p, hsa-miR-302f, hsa-miR-3160-3p, hsa-miR-3929, hsa-miR-4324, hsa-miR-4478, hsa-miR-4487, hsa-miR-455-3p, hsa-miR-4649-3p, hsa-miR-4722-5p, hsa-miR-4740-3p, hsa-miR-4768-3p, hsa-miR-558, hsa-miR-6078, hsa-miR-6134, hsa-miR-6499-3p, hsa-miR-6516-5p, hsa-miR-658, hsa-miR-665, hsa-miR-6761-5p, hsa-miR-6808-5p, hsa-miR-6880-5p,
hsa-miR-6893-5p, hsa-miR-7160-5p, hsa-miR-7847-3p, hsa-miR-940
